Organism: Homo sapiens
Source: Enrichr library Rare Diseases GeneRIF Gene Lists
Set type: genes associated with a disease
Resource: https://www.ncbi.nlm.nih.gov/gene/about-generif

Genes (172):
ACAD9, ACADL, ACADM, ACADS, ACOX2, ADM, AIF1, AIFM1, AIFM2, ALDH1A1, ALDH2, ALKBH1, ALOX15, ALOX5, AR, ATMIN, BCS1L, BMP4, CAMP, CCL2, CCS, CD36, CD68, CDKN2A, CEP89,
CHRNA7, COA3, COA7, COX10, COX14, COX15, COX18, COX19, COX20, COX4I1, COX5A, COX6A1, COX6B1, COX6C, COX7A1, COX8A, COXFA4, CST3, CX3CR1, CYB5A, CYBA, CYBB, CYP11A1, CYP11B1, CYP11B2,
CYP17A1, CYP1A2, CYP21A2, CYP24A1, CYP27B1, CYP2C9, CYP2D6, DHCR7, DHFR, DHTKD1, DIO1, DKC1, DLD, DLST, EGLN1, EPAS1, EPO, ETFDH, FASTKD2, FLAD1, G6PD, GH1, GHRHR, GPR37, GPX1,
GSK3B, HADHA, HDAC5, HIF1A, HMOX1, HSD11B2, HSD17B3, HSD17B4, IDO1, IL10, ITGAM, IYD, KLF2, LCN2, LHX3, LRPPRC, LYRM7, MPO, MT-CO1, MT-CO2, MT-CO3, MT-CYB, MT-ND1, MT-ND2, MT-ND3,
MT-TA, MT-TK, MT-TR, MTHFR, MTOR, MTR, MTRR, NAT2, NCF1, NDOR1, NDUFA1, NDUFA11, NDUFA13, NDUFAF1, NDUFAF3, NDUFAF4, NDUFAF5, NDUFB10, NDUFS1, NDUFS2, NDUFS4, NDUFS7, NDUFS8, NDUFV1, NFE2L2,
NOS2, NOS3, NR1I2, OGDH, OPA1, P2RX1, PANX2, PARK7, PDHA1, PET100, PET117, POR, PPARG, PRDX2, PRKAA2, PRKCE, PRNP, PTGDS, PTGS2, PTPN1, RARA, RICTOR, RRM1, SCO1, SCO2,
SDHA, SDHB, SDHD, SIRT1, SLIRP, SOD1, SRD5A1, SRD5A2, SUOX, SURF1, TACO1, TARS2, TGFB1, TMEM126B, TMEM70, TRPM2, TTC19, UQCC1, UQCC2, UQCC3, UQCRQ, XDH

Set: Trihydroxycholestanoylcoa oxidase isolated deficiency
